pleural tuberculosis
Rattus norvegicus, Rat Genome Database disease ontology annotations

An extrapulmonary tuberculosis that results in lymphocyte-predominant exudative pleural effusion, located in pleura. This results from an allergic response to tuberculoprotein causing the permeabiltity of the pleural vasculature to alter leading to a sub-pleural caseous focus rupture into the pleural sac.

Identifier: DOID:106
Synonyms: Pearly disease; pleural tuberculoses; tuberculosis of pleura; tuberculous pleurisy; tuberculous pleurisy in primary progressive tuberculosis; tuberculous pleuritis
Parent terms: is a extrapulmonary tuberculosis; is a allergic disease; is a pleural disease; is a Respiratory Tract Infections
Evidence codes: ISO sequence orthology

Genes annotated directly (12):
- Ada (adenosine deaminase): ISO PMID:1689629; ISO PMID:1818842; ISO PMID:18357489; 1 more
- Ccl22 (C-C motif chemokine ligand 22): ISO PMID:20337996
- Ccr2 (C-C motif chemokine receptor 2): ISO PMID:19159432
- Ccr5 (C-C motif chemokine receptor 5): ISO PMID:19159432
- Foxp3 (forkhead box P3): disease progression, ISO PMID:21303360
- Il1b (interleukin 1 beta): ISO PMID:10377182
- Il1rn (interleukin 1 receptor antagonist): ISO PMID:10377182
- Il27 (interleukin 27): ISO PMID:23962500; ISO PMID:25753767; ISO PMID:28844060 | exacerbates, ISO PMID:31819557
- Il33 (interleukin 33): ISO PMID:23301222
- Mmp9 (matrix metallopeptidase 9): ISO PMID:18715875
- Tlr4 (toll-like receptor 4): ISO PMID:18295348
- Tnc (tenascin C): ISO PMID:10950882
